Organism: Homo sapiens
Source: miEAA, miRBase Seed family mature

microRNAs (1):
- hsa-miR-548v

microRNA set: GCUACAG
